Transcription factor: ZNF230 (zinc finger protein 230)
Species: Homo sapiens
Database: ChEA3 tissue library, ovary
Content: genes co-expressed with the factor in samples of this tissue

Co-expressed genes (300):
DPY19L1P1, RP11-673D15.9, NFYAP1, RP11-583F2.1, RP11-589F4.2, NRBF2P4, TBCAP1, RP11-1134I14.2, SLC17A8, FAM186A, CRYZP2, HMGB1P1, RP11-66N5.2, TEX13A, MARK2P13, CTD-3107M8.1, PRPF38AP2, MS4A6E, RP11-286B5.1, RP11-728L1.1, RP11-360K13.2, RP11-618I10.2, CTD-2228K2.1, FNTAP1, EIF4A2P1,
AC002075.3, RP3-476K8.4, MRRFP1, RP11-621H8.2, CCL17, RP11-629O19.1, TMIGD2, RP3-509I19.1, LUZP2, RPL7P14, PRLHR, PRSS55, RP3-407E4.4, IQCF2, TCEA1P4, AC016561.1, RP11-795F19.5, HMGB3P4, RP11-254B13.4, CALM2P3, HEPACAM2, SLC47A1P1, ZNF329, EEF1DP7, OR7E163P,
MTND4P14, HNRNPA1P17, MED28P7, ENPP7P8, AC006033.22, ESRRAP1, HNRNPUP1, RP11-536P16.5, AP3B2, TRIM31, RP11-337A23.5, NENFP1, RP11-214K3.5, AC073109.2, OSTCP5, LIAS, IQSEC2, STX6, FARP2, AC005102.1, KRTAP5-1, COL28A1, MTCO3P21, VWC2, AC092641.2,
KRTAP5-11, CUL4AP1, RP11-47F1.1, HTN3, ZNF285, HNRNPKP5, ZNF2, RP11-123K3.4, HRC, RP11-792A8.1, OR5P2, PRIM1, SEC16B, KRT8P9, HTR7P1, PEX5, TRPM4, CH17-39B16.5, GTF2IP8, OSTCP6, CABYR, RP11-358L22.2, CEP95, USP30, HNRNPA1P47,
CELF4, ZNF169, ALDH3A1, RAB40AL, SEC14L3, AC068522.4, RP11-401E9.3, RP3-406A7.5, ACTN4P1, APOBEC2, RP11-74K11.1, ETFB, PRKAR1AP1, MAP7, WDR27, PARD3, ZSCAN26, GUSBP2, RNF20, RP11-47I22.4, IGHV3-35, KCNIP2, PRDM7, RP11-510I21.1, CTB-134H23.3,
ZNF80, TMPRSS11BNL, SOX30, ATP8A2P3, IAPP, USP8, RP11-219A15.1, KCTD18, RANBP17, AC016549.1, TMEM234, POGLUT2P1, PFN1P8, DYDC2, ACRV1, ODAPH, ACAD8, SAXO6, MAGEC1, TRIM60P19, IL17RB, KRT17P4, CCDC162P, OR51V1, GMEB1,
BTBD8, RNF222, ACOT1, RP11-723O4.6, GPR78, ZNF101P2, PLEKHG6, PLCD4, DRC1, THSD7A, SCN3A, RPS7P7, ADGRD2, AGBL3, PLA2G4D, KB-1980E6.2, RP11-82O19.2, CDRT15P5, RP11-295P9.13, ZDHHC11B, SUMO4, RP3-359N14.1, CD200R1L, UBE2Q2P2, BEAN1,
SPIN2B, FFAR4, MRPL50, TMEM236, CLK2P1, GAPDHP32, AP002962.1, RP11-114G11.3, GYG2P1, SNRNP27, IGSF5, RP11-598D12.1, CCP110, LRP8, C2orf42, EEF1A1P33, ZNF487, LDHAL6CP, RP11-211N8.6, MROH7, TAS2R19, SLC35G5, CCDC30, ACOXL, POM121L4P,
RP11-88E18.1, CASP6, MTCO1P24, RP6-24A23.6, ZFP30, GNGT1, AL590762.6, RP11-351I21.6, HSPA8P8, TBC1D3JP, TSNAX-DISC1, ZSCAN22, SLC9A7, ZNF782, SHISA9, USP8P1, AC138645.2, KRT8P43, RP11-557F20.2, RP11-192M23.1, TRIM15, B3GAT2, ATOH1, LLNLF-187D8.1, UNC45A,
STKLD1, TVP23A, TYW3, POLR3C, RP11-317B17.4, RP11-366M4.11, RP5-928E24.4, CLHC1, B3GNT6, PLEKHA8P1, CASP8AP2, RPL3P6, LRRC37A9P, AC009060.2, RP11-562I5.1, RPS4XP13, NKAPP1, KRT8P17, CKAP2P1, IKZF3, ZNF44, HMGB1P10, DUSP19, RPL31P7, BNIP3P29,
RP11-193I22.2, FTO, ANGPTL8, CPLANE1, GRIK1, CEP57L1, RP11-744K17.8, HORMAD1, UBE2Q2P16, ZNF37A, SETP3, RP11-690G19.4, PRKCQ, OIP5, SNTG1, ETV3L, ZNF324B, TERF1P1, RP11-744D14.1, RP11-204E4.4, MTND2P40, AC007679.4, ZNF849P, CTD-3105H18.4, RP11-102M11.1,
RP11-2G17.1, DCAF13P3, OR4A14P, COX6CP8, ERMN, SANBR, RP11-332O19.2, OR7E117P, AC006328.1, AC012005.2, AL121657.4, CTAGE11P, RAB41, RP11-310H4.6, RPL5P18, THAP12P2, NPM1P28, FANCB, MTCO3P17, FAM133CP, RP11-5A11.2, HIGD1C, ADAM32, BTBD10P2, HNRNPA1P73
